# positive regulation of inhibitory postsynaptic potential

Organism: Rattus norvegicus
Source: Gene Ontology annotations
Aspect: biological process
Evidence codes: IDA direct assay; IEA electronic annotation; IGI genetic interaction; IMP mutant phenotype; ISO sequence orthology; ISS sequence or structural similarity

Any process that activates or increases the frequency, rate or extent of inhibitory postsynaptic potential (IPSP). IPSP is a temporary decrease in postsynaptic membrane potential due to the flow of negatively charged ions into the postsynaptic cell. The flow of ions that causes an IPSP is an inhibitory postsynaptic current (IPSC) and makes it more difficult for the neuron to fire an action potential.

Genes annotated directly (10):
- Rims1 (regulating synaptic membrane exocytosis 1): involved in, IGI with UniProtKB:Q99NE5, UniProtKB:Q9EQZ7 PMID:21262469; ISS (occurs in hippocampal neuron); IEA; ISO
- Igsf9b (immunoglobulin superfamily, member 9B): acts upstream of or within, ISO
- Elovl4 (ELOVL fatty acid elongase 4): involved in, IMP PMID:32780351; IMP PMID:37491316
- Rims2 (regulating synaptic membrane exocytosis 2): involved in, ISS (occurs in hippocampal neuron); ISO
- Grin2a (glutamate ionotropic receptor NMDA type subunit 2A): involved in, IMP PMID:29339324; IEA
- Ntsr1 (neurotensin receptor 1): involved in, IMP PMID:15664687
- Grin2b (glutamate ionotropic receptor NMDA type subunit 2B): involved in, IMP PMID:29339324; IEA
- Nlgn2 (neuroligin 2): involved in, IMP PMID:18550748; IEA; ISO
- Abat (4-aminobutyrate aminotransferase): involved in, IMP PMID:11495935
- Nlgn3 (neuroligin 3): involved in, IDA PMID:19406211

Identifier: GO:0097151
Synonyms: positive regulation of inhibitory post-synaptic membrane potential; positive regulation of IPSP
Parent terms: is a positive regulation of nervous system process; is a modulation of inhibitory postsynaptic potential
Regulates: positively regulates inhibitory postsynaptic potential
